# CPS1-IT1

Organism: Homo sapiens
Source: Enrichr library lncHUB lncRNA Co-Expression
Set type: genes whose expression correlates most with the named gene across public RNA-seq samples
Resource: https://amp.pharm.mssm.edu/lnchub/

Genes (100):
A1CF, ABCB11, ABCC6, ABCG5, ABCG8, ACOT12, ADH1A, ADH4, ADH6, AFM, AGMO, AGXT, ALB, AMDHD1, ANG, ANGPTL3, ARG1, ARID3C, ASGR1, ASGR2, C6, C8A, C8B, CA5A, CDO1,
CFHR1, CFHR2, CLDN14, CPB2, CPN2, CPS1, CYP2C9, CYP3A43, CYP4A22, CYP8B1, DEPDC7, F11, F12, F13B, F2, F7, FTCD, G6PC1, GBP7, GCKR, GLYCTK, GPT, GYS2, HAO1, HGD,
HPD, HPR, HPX, IGFBP1, IL27, INSIG1, ITIH1, ITIH4, KLKB1, LECT2, LPA, MASP2, MAT1A, MLXIPL, MST1, NADK2, NR1I3, OTC, PAH, PECR, PFKFB1, PIPOX, PLG, PLGLB1, PLGLB2,
PON1, PON3, PROC, PROZ, RGN, RIDA, SARDH, SERPINA10, SERPINA4, SERPIND1, SLC10A1, SLC13A5, SLC17A2, SLC22A25, SLC27A5, SLC2A2, SLC30A10, SLC38A4, SLCO1B1, SMLR1, TFR2, TLCD4, TTC39C, UGT2B10, UPB1
